GO term: retromer, tubulation complex
Species: Drosophila melanogaster
Database: Gene Ontology annotations
Description: The dimeric subcomplex of the retromer, believed to be peripherally associated with the membrane. This dimeric complex is responsible for remodeling endosomal membranes to form a tube-structure to which cargo molecules are selected for recycling. The budding yeast complex comprises Vps5p and Vps17p, and may contain multiple copies of a Vps5p/Vps17p dimer. The mammalian complex contains SNX1 or SNX2 dimerized with SNX5 or SNX6.
Identifier: GO:0030905
Synonyms: heterodimeric membrane-deforming retromer subcomplex; retromer complex, outer shell; SNX-BAR dimer
Parent terms: is a membrane protein complex; part of retromer complex
Aspect: cellular component
Evidence codes: IBA biological aspect of ancestor; ISS sequence or structural similarity

Genes annotated directly (2):
- Snx6 (Sorting nexin 6): part of, ISS
- Snx1 (Sorting nexin 1): part of, ISS; IBA
